Autosomal recessive osteopetrosis pathways
Homo sapiens, Harmonizome dataset WikiPathways Pathways 2024

Link: https://www.wikipathways.org/pathways/WP4788.html
Set type: pathway
Association: protein-pathway associations from curated pathways
Measurement: association by literature curation

Genes (11):
- CLCN7 (Cl-/H+ antiporter 7)
- IKBKB (inhibitor of nuclear factor kappa B kinase subunit beta)
- NFKB1 (nuclear factor kappa B subunit 1)
- OSTM1 (osteoclastogenesis associated transmembrane protein 1)
- PLEKHM1 (pleckstrin homology and RUN domain containing M1)
- RAB7A (RAB7A, member RAS oncogene family)
- SNX10 (sorting nexin 10)
- TCIRG1 (T cell immune regulator 1, ATPase H+ transporting V0 subunit a3)
- TNFRSF11A (TNF receptor superfamily member 11a)
- TNFSF11 (TNF superfamily member 11)
- TRAF6 (TNF receptor associated factor 6)
